positive regulation of immature T cell proliferation in thymus
Homo sapiens, Gene Ontology annotations

Any process that activates or increases the frequency, rate or extent of immature T cell proliferation in the thymus.

Identifier: GO:0033092
Synonyms: positive regulation of thymic T cell proliferation; positive regulation of thymocyte cell proliferation; positive regulation of thymocyte proliferation
Parent terms: is a regulation of immature T cell proliferation in thymus; is a positive regulation of immature T cell proliferation
Regulates: positively regulates immature T cell proliferation in thymus
Aspect: biological process
Evidence codes: IBA biological aspect of ancestor; IEA electronic annotation; ISS sequence or structural similarity

Genes annotated directly (4):
- IL1B (interleukin 1 beta): involved in, IBA
- IL1A (interleukin 1 alpha): involved in, IBA
- BMI1 (BMI1 proto-oncogene, polycomb ring finger): involved in, IEA
- SHH (sonic hedgehog signaling molecule): involved in, ISS; IEA
